tetraamelia syndrome 2
Xenopus tropicalis, Alliance of Genome Resources disease annotations

A tetraamelia syndrome characterized by rudimentary or absent appendages, bilateral agenesis of the lungs, pulmonary vascular abnormalities, and dysmorphic features that has material basis in homozygous or compound heterozygous mutation in RSPO2 on chromosome 8q23.1.

Identifier: DOID:0112193
Synonyms: absence of upper and lower limbs with pulmonary hypoplasia; syndrome of tetraamelia with pulmonary hypoplasia; TETAMS2; tetraamelia syndrome 2 with pulmonary agenesis; tetra-amelia with pulmonary hypoplasia; tetraamelia with pulmonary hypoplasia
Parent terms: is a autosomal recessive disease; is a tetraamelia syndrome; is a Lung Agenesis
Evidence codes: IEA electronic annotation

Associated genes (1):
- rspo2 (R-spondin 2): implicated via orthology, IEA based on RSPO2 (Hsa)
